# Familial Testotoxicosis

Organism: Homo sapiens
Source: DisGeNET, all sources
Class: Disease or Syndrome

Score 0.3 or more (3):
LHCGR, INHA, INHBB

Score 0.1 to 0.3 (2):
- GTF2A1L (general transcription factor IIA subunit 1 like)
- STON1-GTF2A1L (STON1-GTF2A1L readthrough)

Score below 0.1, mostly text-mined (15):
- NR0B1 (nuclear receptor subfamily 0 group B member 1)
- CYP11B1 (cytochrome P450 family 11 subfamily B member 1)
- CYP19A1 (cytochrome P450 family 19 subfamily A member 1)
- FSHR (follicle stimulating hormone receptor)
- POMC (proopiomelanocortin)
- FOXL2 (forkhead box L2)
- CD44 (CD44 molecule (IN blood group))
- CYP11B2 (cytochrome P450 family 11 subfamily B member 2)
- GNAS (GNAS complex locus)
- MPZ (myelin protein zero)
- BRD2 (bromodomain containing 2)
- TSHR (thyroid stimulating hormone receptor)
- MPHOSPH6 (M-phase phosphoprotein 6)
- LGR6 (leucine rich repeat containing G protein-coupled receptor 6)
- NOBOX (NOBOX oogenesis homeobox)

UMLS: C0342549
